Organism: Rattus norvegicus
Source: miEAA, GO Annotations indirect mature

microRNAs (12):
- rno-let-7a-5p
- rno-let-7d-5p
- rno-let-7e-5p
- rno-miR-1-3p
- rno-miR-133a-3p
- rno-miR-15b-5p
- rno-miR-16-5p
- rno-miR-221-3p
- rno-miR-222-3p
- rno-miR-29b-1-5p
- rno-miR-34a-5p
- rno-miR-494-3p

microRNA set: epithelial cell apoptotic process (GO:1904019)
